# vascular endothelial growth factor receptor activity (GO:0005021)

Organism: Mus musculus
Source: miEAA, GO Annotations indirect mature

microRNAs (10):
mmu-miR-181a-5p, mmu-miR-200a-3p, mmu-miR-200b-3p, mmu-miR-200c-3p, mmu-miR-219a-5p, mmu-miR-223-3p, mmu-miR-340-5p, mmu-miR-362-5p, mmu-miR-429-3p, mmu-miR-9-5p
